# NFKBIZ (NFKB inhibitor zeta) (part 1 of 3)

Organism: Homo sapiens
Source: GTRD 20.06
Method: at least one ChIP-seq meta-cluster of the factor in the promoter, -1000 to +100 bp from the transcription start site

Bound genes (8006):
A1BG, A2M, AADACP1, AADAT, AAK1, AAMP, AARS1, AARS2, AASDH, ABAT, ABCA10, ABCA15P, ABCA17P, ABCA3, ABCA4, ABCB7, ABCB8, ABCB9, ABCC10, ABCC11, ABCC2, ABCC3, ABCC4, ABCC6, ABCC6P2,
ABCD3, ABCD4, ABCE1, ABHD1, ABHD10, ABHD11, ABHD12, ABHD16A, ABHD17B, ABHD5, ABI2, ABR, ABRAXAS2, ABT1, ABTB1, ABTB2, AC002128.2, AC002470.1, AC004233.1, AC004233.2, AC004522.3, AC004803.1, AC004825.2, AC004895.1, AC004908.2,
AC005229.4, AC005256.1, AC005280.1, AC005332.1, AC005332.4, AC005342.1, AC005523.1, AC005540.1, AC005618.1, AC005632.3, AC005696.1, AC005779.2, AC005786.2, AC005828.4, AC005920.1, AC006449.6, AC006504.7, AC007250.1, AC007405.3, AC007493.2, AC007601.2, AC007637.1, AC007686.3, AC007881.3, AC008406.3,
AC008440.3, AC008443.3, AC008443.4, AC008572.1, AC008592.2, AC008608.2, AC008686.1, AC008738.6, AC008750.5, AC008764.6, AC009032.1, AC009093.4, AC009126.1, AC009133.2, AC009133.4, AC009163.7, AC009269.5, AC009309.1, AC009403.2, AC009560.1, AC009570.1, AC009720.1, AC009812.1, AC009961.1, AC010198.1,
AC010205.1, AC010319.3, AC010319.5, AC010327.5, AC010336.1, AC010487.3, AC010504.1, AC010735.2, AC010761.5, AC010761.6, AC010913.1, AC010976.1, AC011445.2, AC011815.1, AC011939.2, AC012306.2, AC012313.9, AC012358.3, AC012442.2, AC012506.2, AC012615.4, AC012676.3, AC013394.1, AC013546.1, AC015802.5,
AC015849.2, AC015917.2, AC015936.2, AC016257.1, AC016405.2, AC016738.1, AC016773.1, AC016831.1, AC016876.3, AC017083.1, AC018761.2, AC018926.2, AC020656.1, AC020656.2, AC020659.2, AC020765.2, AC020891.2, AC020931.1, AC021188.1, AC021594.2, AC022007.1, AC022098.4, AC022146.2, AC022509.4, AC022706.1,
AC023137.1, AC024267.6, AC024909.1, AC025048.1, AC025165.4, AC025271.3, AC025283.2, AC025442.1, AC025766.1, AC026191.1, AC026202.2, AC026202.3, AC026401.1, AC026803.2, AC027644.3, AC027682.6, AC027801.1, AC040914.1, AC051619.6, AC051619.8, AC063962.1, AC064801.1, AC064836.3, AC067750.1, AC067930.1,
AC068205.2, AC068675.1, AC068724.1, AC068831.6, AC069120.1, AC069185.1, AC073046.1, AC073263.2, AC073389.1, AC073842.2, AC073896.4, AC073957.1, AC074044.1, AC074050.2, AC074212.1, AC074286.1, AC074327.1, AC078802.1, AC078846.1, AC078962.3, AC079305.1, AC080013.5, AC083843.2, AC083900.1, AC084018.1,
AC084809.1, AC084871.1, AC087239.1, AC087276.2, AC087289.2, AC087388.1, AC087521.3, AC087623.2, AC090229.1, AC090360.1, AC090844.2, AC090912.1, AC091045.1, AC091965.1, AC091979.2, AC092143.2, AC092279.1, AC092295.1, AC092944.1, AC093503.1, AC096745.2, AC096920.1, AC097641.2, AC098614.1, AC098850.2,
AC098934.4, AC099524.1, AC100778.2, AC100778.3, AC100835.1, AC103564.1, AC103724.3, AC103952.1, AC104123.1, AC104187.1, AC104472.1, AC104506.1, AC104695.4, AC105137.2, AC106739.1, AC106799.1, AC106820.4, AC106874.1, AC107884.2, AC108134.2, AC108134.3, AC108488.1, AC108752.1, AC110769.1, AC110769.2,
AC111149.2, AC114401.1, AC114803.1, AC116025.2, AC117394.2, AC118553.1, AC118754.2, AC120024.1, AC121761.2, AC123595.2, AC124067.4, AC124861.1, AC126763.1, AC130343.2, AC131212.1, AC131235.3, AC132872.1, AC133919.2, AC134043.2, AC134312.6, AC134682.1, AC134772.1, AC135050.5, AC135178.4, AC137590.2,
AC137630.3, AC138512.1, AC139530.1, AC142472.1, AC145124.1, AC145207.7, AC145285.3, AC147067.1, AC233280.1, AC242426.2, AC242426.3, AC243571.2, AC243585.2, AC245014.1, AC245014.3, AC245052.1, AC254633.1, ACAA1, ACACA, ACACB, ACAD9, ACADM, ACAP3, ACAT1, ACAT2,
ACBD4, ACBD5, ACE2, ACE2-DT, ACKR2, ACLY, ACOT1, ACOT13, ACOT2, ACOT7, ACOT8, ACOX2, ACP1, ACP2, ACP3, ACP6, ACSF2, ACSL3, ACSL5, ACSL6, ACSL6-AS1, ACSM3, ACSS2, ACSS3, ACTB,
ACTL6A, ACTL6B, ACTMAP, ACTN1, ACTN3, ACTN4, ACTR10, ACTR2, ACTR3, ACTR3C, ACTR5, ACTR6, ACVR1, ACYP1, ACYP2, ADAM15, ADAM22, ADAM28, ADAM29, ADAM9, ADAMTS17, ADAMTS6, ADAMTS7P4, ADAP2, ADAR,
ADAT1, ADAT2, ADCK5, ADCY7, ADCY9, ADD1, ADD3, ADD3-AS1, ADGRA3, ADGRB3, ADGRF3, ADGRG3, ADH4, ADH6, ADHFE1, ADM, ADNP, ADO, ADPGK, ADPRM, ADPRS, ADRA1D, ADRM1, ADSL, ADSS1,
AEBP2, AF129408.1, AFAP1L1, AFDN, AFF1, AFF4, AFF4-DT, AFG1L, AFG2A, AFG2B, AFMID, AGA, AGAP1-IT1, AGAP2, AGAP3, AGBL2, AGBL5, AGBL5-AS1, AGFG1, AGFG2, AGK, AGK-DT, AGMAT, AGO1, AGO2,
AGPAT3, AGPAT5, AGPS, AGPS-DT, AGT, AGXT, AHCY, AHCYL1, AHDC1, AHI1, AHI1-DT, AHNAK, AHSA2P, AHSG, AIDA, AIFM2, AIG1, AIMP2, AIRIM, AJ003147.2, AJ009632.2, AJUBA, AK2, AK6, AKAIN1,
AKAP1, AKAP1-DT, AKAP10, AKAP11, AKAP13, AKAP17A, AKAP19, AKAP7, AKAP8L, AKAP9, AKIRIN1, AKR1A1, AKR1B1, AKR1C1, AKR1C3, AKR1C4, AKT2, AKTIP, AL008718.2, AL009181.1, AL020996.1, AL021878.2, AL022157.1, AL023806.1, AL031432.3,
AL031665.2, AL033528.2, AL034428.1, AL034548.1, AL035427.1, AL049597.2, AL049612.1, AL049780.2, AL049794.2, AL050320.1, AL050403.2, AL080276.2, AL109811.4, AL109945.1, AL109976.1, AL117378.2, AL121906.1, AL132711.1, AL133396.2, AL136131.3, AL136141.1, AL136164.1, AL136301.1, AL136376.1, AL137802.2,
AL138762.1, AL138831.1, AL138831.2, AL138885.2, AL138895.1, AL138966.2, AL139099.4, AL139120.1, AL139230.1, AL139412.1, AL139807.1, AL157400.3, AL157400.5, AL157813.1, AL158152.2, AL158835.2, AL160291.1, AL161421.1, AL161669.1, AL161756.1, AL161937.1, AL162311.3, AL162591.2, AL163953.1, AL353708.1,
AL353732.1, AL353747.2, AL353771.1, AL354811.1, AL354861.3, AL354892.2, AL355001.2, AL355303.1, AL355803.1, AL355870.1, AL356309.1, AL356310.1, AL356488.2, AL356652.1, AL357314.1, AL358472.4, AL358933.1, AL359182.1, AL359397.1, AL359711.2, AL359878.1, AL360012.1, AL360268.2, AL360270.3, AL365356.4,
AL365436.2, AL390294.1, AL392172.1, AL445490.1, AL451085.1, AL512604.3, AL512625.2, AL513165.1, AL513211.1, AL583722.2, AL589935.1, AL589990.1, AL590714.1, AL590787.1, AL592402.1, AL592494.2, AL627171.1, AL627230.4, AL645608.1, AL663074.1, AL691403.2, AL691482.3, AL731577.2, AL731684.1, AL732314.6,
AL807740.1, AL807757.2, ALAD, ALAS1, ALB, ALCAM, ALDH16A1, ALDH18A1, ALDH1A2, ALDH1B1, ALDH3A2, ALDH3B1, ALDH4A1, ALDH5A1, ALDH6A1, ALDH7A1, ALDOA, ALDOC, ALG1, ALG10, ALG10B, ALG11, ALG13, ALG1L1P, ALG1L9P,
ALG2, ALG3, ALG5, ALKBH1, ALKBH2, ALKBH3, ALKBH3-AS1, ALKBH4, ALKBH5, ALKBH6, ALOX12P2, ALOXE3, ALS2, AMACR, AMBP, AMD1, AMER1, AMMECR1L, AMN1, AMN1-AS1, AMPD3, AMZ2, ANAPC1, ANAPC10, ANAPC16,
ANAPC5, ANAPC7, ANG, ANGEL1, ANGPTL6, ANGPTL8, ANKAR, ANKEF1, ANKHD1, ANKHD1-EIF4EBP3, ANKIB1, ANKMY2, ANKRD1, ANKRD11, ANKRD12, ANKRD13A, ANKRD13D, ANKRD20A5P, ANKRD24, ANKRD26, ANKRD28, ANKRD34A, ANKRD34C-AS1, ANKRD36, ANKRD36B,
ANKRD36C, ANKRD37, ANKRD46, ANKRD49, ANKRD50, ANKRD54, ANKRD63, ANKRD65, ANKS4B, ANKUB1, ANLN, ANO10, ANO6, ANO7, ANO8, ANP32A, ANP32E, ANTKMT, ANTXR2, ANXA11, ANXA2, ANXA2R, ANXA2R-AS1, ANXA4, ANXA9,
AOC4P, AOPEP, AP000350.5, AP000769.2, AP001107.5, AP001160.3, AP001178.1, AP001267.1, AP001269.4, AP001363.2, AP001432.1, AP002433.1, AP002761.2, AP002761.4, AP003068.1, AP003119.3, AP003128.1, AP003306.1, AP005329.3, AP1B1, AP1M1, AP2A1, AP2A2, AP2B1, AP2M1,
AP3B2, AP3M2, AP3S2, AP4B1, AP4E1, AP4M1, AP5M1, APBA1, APBA2, APBA3, APBB2, APEH, API5, APLP2, APOA1, APOA2, APOA5, APOB, APOC2, APOC3, APOE, APOH, APOL2, APOL6, APOLD1,
APPBP2, APTR, APTX, AQP11, AQP6, AQP7, ARAP1, ARB2A, ARCN1, AREL1, ARF1, ARF4, ARF5, ARF6, ARFGAP3, ARFGEF2, ARFIP1, ARFRP1, ARG2, ARHGAP1, ARHGAP12, ARHGAP17, ARHGAP21, ARHGAP24, ARHGAP32,
ARHGAP4, ARHGAP40, ARHGAP45, ARHGAP5, ARHGDIA, ARHGEF1, ARHGEF10L, ARHGEF12, ARHGEF16, ARHGEF17-AS1, ARHGEF18, ARHGEF2, ARHGEF26, ARHGEF26-AS1, ARHGEF28, ARHGEF39, ARHGEF40, ARHGEF7, ARID1A, ARID1B, ARID2, ARID3A, ARID4B, ARID5A, ARIH2,
ARK2N, ARL1, ARL13B, ARL14EP, ARL17A, ARL4D, ARL5A, ARL5B, ARL6IP1, ARL6IP4, ARL6IP6, ARMC1, ARMC12, ARMC2, ARMC5, ARMC6, ARMC7, ARMC9, ARMH3, ARPC2, ARPC3, ARPC4, ARPC4-TTLL3, ARPC5, ARPP19,
ARRB1, ARRDC1-AS1, ARRDC2, ARRDC3, ARRDC3-AS1, ARSB, ARSF, ARSH, ARSK, ARX, ASAP2, ASB1, ASB13, ASB6, ASB7, ASB8, ASCC1, ASCC2, ASCC3, ASF1A, ASGR1, ASGR2, ASH1L, ASIC3, ASL,
ASNSD1, ASPSCR1, ASTN2, ASXL1, ASXL2, ATAD1, ATAD2, ATAD3A, ATAD3B, ATAT1, ATE1, ATF3, ATF4, ATF5, ATF6, ATF6B, ATF7IP, ATF7IP2, ATG13, ATG16L1, ATG16L2, ATG2A, ATG3, ATG4C, ATG5,
ATIC, ATL1, ATM, ATMIN, ATN1, ATOH8, ATOSB, ATOX1, ATP13A4, ATP1A1, ATP1A1-AS1, ATP1B1, ATP1B3, ATP23, ATP2A2, ATP2B4, ATP5F1B, ATP5ME, ATP5MF, ATP5MF-PTCD1, ATP5MG, ATP5PB, ATP5PO, ATP6V0A2, ATP6V0B,
ATP6V0C, ATP6V0E2, ATP6V1A, ATP6V1B2, ATP6V1C1, ATP6V1G2, ATP6V1G2-DDX39B, ATP7A, ATP7B, ATPAF2, ATPSCKMT, ATR, ATRN, ATXN2L, ATXN7L3, AUNIP, AURKA, AURKAIP1, AUTS2, AVIL, AVPI1, AXIN2, AZI2, AZIN1, AZIN2,
B2M, B3GALNT2, B3GALT9, B3GAT3, B3GNT2, B4GALT1, B4GALT2, B4GALT4, B4GALT5, B4GALT7, B4GAT1, B4GAT1-DT, B9D2, BACC1, BAG2, BAG3, BAG4, BAG5, BAG6, BAHCC1, BAIAP2, BAIAP2-DT, BAIAP3, BAMBI, BANF1,
BANP, BAP1, BARD1, BARHL1, BATF2, BAX, BAZ1A-AS1, BAZ2A, BAZ2B, BBC3, BBIP1, BBOX1, BBS1, BBS4, BBX, BCAN-AS2, BCAP31, BCAR1, BCAR3, BCDIN3D, BCDIN3D-AS1, BCKDHB, BCKDK, BCL2L11, BCL2L2,
BCL2L2-PABPN1, BCL6, BCL6B, BCL7B, BCL7C, BCL9L, BCO2, BCOR, BCORL1, BDH1, BDNF, BDNF-AS, BECN1, BEST1, BET1L, BFAR, BFSP1, BHLHA15, BHLHE40, BHLHE40-AS1, BHMT2, BICDL1, BICRA, BICRA-AS2, BIN1,
BIN3, BIRC3, BIRC5, BIRC6, BIRC7, BISPR, BKGD, BLMH, BLOC1S1, BLOC1S3, BLOC1S5, BLOC1S5-TXNDC5, BLTP2, BLZF1, BMAL1, BMF, BMI1, BMP1, BMPR1A, BMPR2, BMS1, BMS1P4, BMS1P4-AGAP5, BNIP1, BNIP2,
BOD1, BOD1L1, BOK, BOLA1, BOLA3, BOLA3-DT, BORCS7, BPGM, BPHL, BPIFA4P, BPIFB1, BPIFB2, BPNT1, BPNT2, BPTF, BRAF, BRD10, BRD2, BRD3OS, BRD7, BRD9, BRF1, BRF2, BRI3BP, BRIX1,
BRME1, BRMS1, BROX, BRPF3, BRWD1, BRWD3, BSCL2, BSG, BSN-DT, BST2, BTBD19, BTBD7, BTD, BTG1, BTG3, BTN3A1, BTN3A2, BUB1, BUB1B, BUD13, BUD13-DT, BUD31, BX284668.6, BZW2, C10orf143,
C10orf88, C11orf58, C11orf68, C11orf71, C11orf98, C12orf43, C12orf57, C12orf76, C14orf119, C14orf93, C15orf40, C15orf61, C16orf86, C16orf95, C16orf95-DT, C17orf100, C17orf67, C17orf75, C18orf32, C19orf12, C19orf47, C19orf53, C1D, C1GALT1, C1GALT1C1L,
C1orf105, C1orf122, C1orf159, C1orf174, C1orf198, C1orf220, C1orf35, C1orf56, C1QBP, C1QL1, C1RL, C21orf58, C22orf46P, C2CD2, C2CD3, C2CD4A, C2CD5, C2orf42, C2orf76, C2orf78, C3, C3orf38, C3orf80, C4BPB, C4orf33,
C4orf36, C5, C5AR1, C5orf22, C5orf63, C6orf47, C6orf52, C7orf25, C8G, C8orf33, C8orf44, C8orf76, C9, C9orf163, C9orf43, C9orf78, C9orf85, CA13, CA5A, CAB39, CABIN1, CABLES1, CABLES2, CABP1-DT, CACFD1,
CACNA1G, CACNA2D4, CACNB3, CACNG2, CACYBP, CAD, CADPS, CADPS2, CALB1, CALD1, CALM1, CALM2, CALM3, CALR3, CAMK2B, CAMK2N1, CAMLG, CAMTA1, CAMTA2, CANT1, CANX, CAPN10, CAPN5, CAPN7, CAPRIN1,
CAPRIN2, CAPS2, CAPZA1, CAPZA2, CARD14, CARD19, CARHSP1, CARHSP1-DT, CARMIL2, CARNMT1, CARS2, CARTPT, CASC2, CASC3, CASKIN2, CASP10, CASP2, CASP4, CASP7, CASP8, CASP9, CAST, CASTOR1, CASTOR3P, CASZ1,
CAT, CATSPER2P1, CATSPERB, CATSPERD, CATSPERG, CBFA2T2, CBFB, CBLB, CBLC, CBLN3, CBR3-AS1, CBX2, CBX3P2, CBX4, CBX5, CBX7, CC2D1A, CC2D1B, CC2D2B, CCAR1, CCAR2, CCDC102B, CCDC106, CCDC107, CCDC117,
CCDC12, CCDC124, CCDC125, CCDC126, CCDC127, CCDC13, CCDC13-AS1, CCDC137, CCDC138, CCDC146, CCDC157, CCDC170, CCDC174, CCDC177, CCDC183, CCDC192, CCDC24, CCDC28A, CCDC28A-AS1, CCDC40, CCDC42, CCDC43, CCDC51, CCDC57, CCDC6,
CCDC66, CCDC69, CCDC7, CCDC71, CCDC74B, CCDC82, CCDC83, CCDC85A, CCDC86, CCDC88A, CCDC88B, CCDC88C, CCDC88C-DT, CCDC9, CCDC92, CCDC92B, CCL15, CCL20, CCN2, CCNA2, CCNB1, CCNB1IP1, CCNB3, CCNC, CCND1,
CCND3, CCNDBP1, CCNG1, CCNG2, CCNI, CCNJL, CCNK, CCNL1, CCNL2, CCNP, CCNT1, CCNT2, CCNY, CCR10, CCSAP, CCT2, CCT4, CCT5, CCT6A, CCT6P1, CCT7, CCZ1, CCZ1B, CD164, CD19,
CD274, CD276, CD300LG, CD46, CD55, CD59, CD63, CD63-AS1, CD68, CD8A, CD99, CDAN1, CDC14A, CDC16, CDC20, CDC20-DT, CDC34, CDC42, CDC42SE1, CDC45, CDC73, CDCA5, CDCA8, CDH1, CDH13-AS2,
CDH15, CDH2, CDH23, CDIN1, CDIP1, CDIPT, CDIPTOSP, CDK11A, CDK11B, CDK12, CDK13, CDK16, CDK19, CDK4, CDK5, CDK5RAP1, CDK5RAP2, CDK6, CDK6-AS1, CDK8, CDKAL1, CDKL1, CDKL3, CDKL4, CDKN1B,
CDKN2AIP, CDKN2B, CDKN2C, CDKN2D, CDKN3, CDR2, CDV3, CEBPA, CEBPA-DT, CEBPB-AS1, CEBPD, CEBPG, CEBPZ, CEMP1, CENPA, CENPK, CENPN, CENPQ, CENPT, CENPU, CENPW, CEP104, CEP112, CEP131, CEP162,
CEP19, CEP290, CEP295, CEP350, CEP78, CEP83, CEP83-DT, CEP95, CEPT1, CERS2, CERS4, CERS5, CERS6, CES1, CES2, CETN3, CETN3-AS1, CFAP210, CFAP299, CFAP43, CFAP53, CFAP54, CFAP58, CFAP58-DT, CFAP65-AS1,
CFAP69, CFAP74, CFAP97, CFAP99, CFB, CFDP1, CFL1, CFL1P1, CFL2, CFLAR, CGGBP1, CGN, CGRRF1, CHCHD1, CHCHD3, CHCHD5, CHCHD7, CHCT1, CHD2, CHD3, CHD9, CHD9NB, CHEK2, CHERP, CHFR,
CHGB, CHID1, CHILL1, CHLSN, CHMP1A, CHMP2B, CHMP4A, CHMP4B, CHMP6, CHN2, CHP1, CHPF, CHPF2, CHPT1, CHROMR, CHST10, CHST12, CHST13, CHST15, CHST8, CHSY1, CHTF8, CHURC1, CHURC1-FNTB, CIAO2B,
CIB1, CIBAR1, CIDEC, CIDECP1, CILK1, CIMIP2C, CINP, CIRBP, CISD1, CISD2, CISD3, CITED2, CIZ1, CKAP2, CKAP2-DT, CKAP2L, CKAP5, CKLF, CKLF-CMTM1, CKS1B, CKS2, CLASP1, CLASP2, CLASRP, CLCN3,
CLDN1, CLDN14, CLDN16, CLDN19, CLDN4, CLDN6, CLDN7, CLEC16A, CLGN, CLHC1, CLIC1, CLIC3, CLIP1, CLK1, CLK2, CLK3, CLK4, CLN3, CLN5, CLN8, CLN8-AS1, CLNS1A, CLOCK, CLPB, CLPTM1,
CLPX, CLRN2, CLSPN, CLTC, CLTCL1, CLU, CLUH, CLUHP3, CLUL1, CLYBL, CMBL, CMC2, CMPK2, CMTM3, CMTM8, CMTR2, CNBD2, CNDP2, CNEP1R1, CNGA4, CNIH1, CNIH2, CNIH4, CNKSR3, CNN3,
CNNM2, CNNM3, CNNM4, CNOT10, CNOT11, CNOT2, CNOT6L, CNOT7, CNOT9, CNPPD1, CNPY4, CNTLN, CNTNAP1, CNTRL, COA1, COA4, COA5, COA6, COA6-AS1, COA8, COASY, COBLL1, COG1, COG2, COG3,
COG4, COG5, COG8, COL16A1, COL18A1-AS2, COL6A4P1, COMMD1, COMMD10, COMMD2, COMMD4, COMMD5, COMMD6, COMMD7, COMMD8, COMTD1, COP1, COPA, COPB1, COPB2, COPB2-DT, COPE, COPG1, COPS2, COPS3, COPS5,
COPS6, COPS7A, COPS7B, COPS8, COPS8-DT, COQ2, COQ5, COQ6, COQ7, COQ7-DT, COQ8A, COQ8B, CORO1A, CORO2A, CORO7, COSMOC, COTL1, COX10, COX10-DT, COX16, COX17, COX18, COX4I1, COX6B1, COX7A2,
CP, CPAP, CPD, CPE, CPEB3, CPEB4, CPED1, CPLX2, CPLX3, CPNE8, CPPED1, CPQ, CPSF3, CPSF4L, CPSF6, CPSF7, CPT2, CPTP, CPVL, CRADD, CRAT, CRCP, CREB3L3, CREBBP, CREBL2,
CREBRF, CRELD2, CRHR1, CRIM1, CRIM1-DT, CRIP1, CRKL, CRLS1, CROCCP2, CROCCP3, CRTAP, CRTC1, CRTC3, CRY2, CRYBG3, CRYGC, CRYM, CRYZL1, CRYZL2P, CRYZL2P-SEC16B, CSAD, CSE1L-DT, CSF3, CSK, CSKMT,
CSNK1D, CSNK1G3, CSNK2B, CSPP1, CSRNP1, CSRNP2, CST9, CSTB, CSTF1, CSTF2, CSTF2T, CSTPP1, CT75, CTBP1, CTBP1-DT, CTDNEP1, CTDSP1, CTDSP2, CTDSPL2, CTH, CTIF, CTNNB1, CTNNBL1, CTNS, CTPS2,
CTSA, CTSB, CTSC, CTSD, CTSH, CTSV, CTTN, CTU1, CTXN2, CUEDC1, CUEDC2, CUL1, CUL3, CUL4A, CUL5, CUL7, CUL9, CUX1, CWC15, CWC22, CWC25, CWC27, CWF19L1, CWF19L2, CXCL2,
CXXC1, CXXC5, CYB561A3, CYB561D1, CYB5A, CYB5B, CYB5D2, CYB5R4, CYBA, CYC1, CYCS, CYFIP1, CYGB, CYLD, CYLD-AS1, CYP17A1, CYP17A1-AS1, CYP19A1, CYP27A1, CYP2D6, CYP2E1, CYP2R1, CYP2W1, CYP3A43, CYP46A1,
CYP4F12, CYP4V2, CYP7A1, CYP8B1, CYREN, CYSTM1, CYTH1, D2HGDH, DAAM1, DAB1, DAB2, DAB2IP, DAGLB, DALRD3, DANCR, DAP3, DAPK1, DAPK2, DAZAP1, DAZAP2, DBF4, DBF4B, DBI, DBIL5P, DBNDD1,
DBP, DBR1, DBT, DCAF11, DCAF12, DCAF13, DCAF16, DCAKD, DCBLD1, DCBLD2, DCDC1, DCK, DCLRE1B, DCLRE1C, DCP1A, DCP1B, DCPH1, DCTD, DCTN1, DCTN2, DCTN4, DCTN5, DCUN1D2, DCUN1D3, DCUN1D4,
DCUN1D5, DCXR, DCXR-DT, DDC, DDI2, DDIT4, DDIT4-AS1, DDR1, DDX1, DDX10, DDX11L10, DDX11L5, DDX17, DDX19A, DDX19A-DT, DDX19B, DDX25, DDX31, DDX39A, DDX39B, DDX39B-AS1, DDX3X, DDX3Y, DDX41, DDX47,
DDX49, DDX5, DDX51, DDX52, DDX55, DDX59, DDX60L, DECR1, DECR2, DEDD2, DEF6, DEK, DELE1, DEMA1, DENND10, DENND2B, DENND3, DENND3-AS1, DENND4A, DENND4B, DENND4C, DENND5A, DENND6B, DENR, DEPDC7,
DEPP1, DERL1, DERL2, DESI1, DFFA, DFFB, DGAT1, DGAT2, DGCR8, DGKD, DGKE, DGKG, DGKQ, DGUOK, DHCR24, DHCR7, DHCR7-DT, DHDDS, DHRS13, DHRS4L2, DHX16, DHX29, DHX30, DHX33, DHX38,
DHX40, DHX8, DIABLO, DIAPH1, DIAPH3, DIMT1, DIP2B, DIP2C-AS1, DIPK2A, DIS3, DIS3L, DIS3L-AS1, DIS3L2, DISC1, DIXDC1, DKC1, DKKL1, DLC1, DLEU2, DLG3-AS1, DLG4, DLGAP1-AS6, DLGAP4, DLGAP4-AS1, DLGAP5,
DLST, DLX1, DLX2, DLX2-DT, DLX4, DLX6, DMAC2, DMAC2L, DMAP1, DMGDH, DMXL1, DNA2, DNAAF1, DNAAF11, DNAAF4, DNAAF4-CCPG1, DNAAF5, DNAAF9, DNAH11, DNAH14, DNAH7, DNAI1, DNAJA2, DNAJA2-DT, DNAJA3,
DNAJB1, DNAJB11, DNAJB12, DNAJB2, DNAJB5, DNAJB5-DT, DNAJC1, DNAJC10, DNAJC11, DNAJC12, DNAJC16, DNAJC2, DNAJC24, DNAJC3, DNAJC9-AS1, DNAL1, DNALI1, DNER, DNLZ, DNM1, DNM1L, DNMT3A, DNPH1, DNTTIP1, DNTTIP2,
DOC2B, DOCK6, DOHH, DOK4, DOK6, DOLPP1, DONSON, DOP1A, DOP1B, DORIP1, DOT1L, DPAGT1, DPEP1, DPF1, DPF2, DPH1, DPH7, DPM3, DPP9, DPY19L1, DPY19L4, DR1, DRAM1, DRAM2, DRAP1,
DRC4, DRC9, DRD3, DRG2, DROSHA, DSN1, DSP, DSP-AS1, DST, DSTYK, DTD1, DTD2, DTNB, DTWD1, DUS1L, DUS2, DUS3L, DUS4L, DUSP10, DUSP14, DUSP28, DUSP3, DUSP6, DUSP9, DUT,
DUT-AS1, DVL2, DYNC1H1, DYNC2I1, DYNLRB1, DYNLT1, DYNLT2, DYNLT2B, DYNLT4, DYRK2, DYRK4, DZANK1, E2F1, E2F3, E2F4, E2F6, E4F1, EAF1, EAPP, EBAG9, EBF4, EBLN3P, EBNA1BP2, EBPL, ECD,
ECE2, ECHDC1, ECHDC2, ECI1, EDARADD, EDC4, EDEM1, EDEM3, EDF1, EDRF1, EDRF1-DT, EEA1, EED, EEF1A1, EEF1A1P23, EEF1AKMT1, EEF1AKMT2, EEF1D, EEF1E1, EEF1G, EEF2K, EEF2KMT, EEFSEC, EEIG1, EEPD1,
EFCAB11, EFCAB7, EFEMP2, EFHD1, EFL1, EFNA1, EFNA3, EFNB1, EFR3A, EGOT, EGR2, EHD1, EHMT1, EI24, EID2B, EIF1, EIF1AD, EIF1AX-AS1, EIF2A, EIF2AK1, EIF2AK2, EIF2AK3-DT, EIF2AK4, EIF2B1, EIF2B3,
EIF2B4, EIF2B5, EIF2D, EIF3B, EIF3E, EIF3F, EIF3G, EIF3H, EIF3J, EIF3J-DT, EIF3L, EIF3M, EIF4A1, EIF4A3, EIF4B, EIF4E2, EIF4EBP2, EIF4ENIF1, EIF4G1, EIF4H, EIF5A, EIF5A2, ELAC2, ELAVL1, ELF1,
ELF2, ELF3, ELK4, ELL2, ELL3, ELN, ELOA, ELOA-AS1, ELOC, ELOVL1, ELOVL2, ELOVL2-AS1, ELOVL3, ELOVL6, ELP3, ELP4, ELP5, EMBP1, EMC1, EMC1-AS1, EMC2, EMC3, EMC4, EMC7, EMC8,
EMC9, EME1, EME2, EMG1, EMG1-1, EMILIN2, EML2, EML4, EML6, EMX1, ENC1, ENGASE, ENKD1, ENKUR, ENO1, ENO1-AS1, ENO2, ENOPH1, ENOX2, ENPP3, ENSG00000004866, ENSG00000105793, ENSG00000105889, ENSG00000111671, ENSG00000111850,
ENSG00000114374, ENSG00000115239, ENSG00000116957, ENSG00000124224, ENSG00000126861, ENSG00000133961, ENSG00000139323, ENSG00000140650, ENSG00000141979, ENSG00000144455, ENSG00000150526, ENSG00000154874, ENSG00000156273, ENSG00000158169, ENSG00000159216, ENSG00000159712, ENSG00000163156, ENSG00000164053, ENSG00000166272, ENSG00000166848, ENSG00000169093, ENSG00000170919, ENSG00000171570, ENSG00000172014, ENSG00000176268,
ENSG00000176912, ENSG00000177337, ENSG00000178882, ENSG00000179362, ENSG00000180385, ENSG00000181135, ENSG00000181222, ENSG00000182621, ENSG00000184414, ENSG00000185168, ENSG00000186184, ENSG00000186301, ENSG00000186854, ENSG00000188223, ENSG00000196096, ENSG00000196295, ENSG00000196605, ENSG00000196826, ENSG00000197099, ENSG00000197912, ENSG00000197943, ENSG00000198211, ENSG00000198948, ENSG00000200084, ENSG00000203497,
ENSG00000203546, ENSG00000203761, ENSG00000203804, ENSG00000206828, ENSG00000212978, ENSG00000213160, ENSG00000213204, ENSG00000213310, ENSG00000213888, ENSG00000213946, ENSG00000214265, ENSG00000214347, ENSG00000214439, ENSG00000214646, ENSG00000214900, ENSG00000215110, ENSG00000215154, ENSG00000215158, ENSG00000215447, ENSG00000215464, ENSG00000215483, ENSG00000216519, ENSG00000216775, ENSG00000217801, ENSG00000218617,
ENSG00000220412, ENSG00000220804, ENSG00000221990, ENSG00000223398, ENSG00000223473, ENSG00000223478, ENSG00000223508, ENSG00000223509, ENSG00000223734, ENSG00000223745, ENSG00000223768, ENSG00000223799, ENSG00000223935, ENSG00000224086, ENSG00000224157, ENSG00000224366, ENSG00000224467, ENSG00000224505, ENSG00000224916, ENSG00000225138, ENSG00000225398, ENSG00000225442, ENSG00000225511, ENSG00000225513, ENSG00000225640,
ENSG00000225650, ENSG00000225727, ENSG00000225806, ENSG00000225969, ENSG00000226242, ENSG00000226314, ENSG00000226419, ENSG00000226580, ENSG00000226803, ENSG00000226864, ENSG00000226900, ENSG00000227014, ENSG00000227036, ENSG00000227110, ENSG00000227236, ENSG00000227262, ENSG00000227370, ENSG00000227398, ENSG00000227482, ENSG00000227589, ENSG00000227634, ENSG00000227775, ENSG00000227790, ENSG00000228043, ENSG00000228265,
ENSG00000228274, ENSG00000228288, ENSG00000228293, ENSG00000228323, ENSG00000228327, ENSG00000228432, ENSG00000228624, ENSG00000228782, ENSG00000228801, ENSG00000228835, ENSG00000228839, ENSG00000228903, ENSG00000228933, ENSG00000229143, ENSG00000229167, ENSG00000229282, ENSG00000229365, ENSG00000229388, ENSG00000229862, ENSG00000230021, ENSG00000230084, ENSG00000230185, ENSG00000230310, ENSG00000230438, ENSG00000230530,
ENSG00000230641, ENSG00000230647, ENSG00000230658, ENSG00000230952, ENSG00000231160, ENSG00000231170, ENSG00000231188, ENSG00000231294, ENSG00000231770, ENSG00000231881, ENSG00000232065, ENSG00000232202, ENSG00000232546, ENSG00000233203, ENSG00000233396, ENSG00000233720, ENSG00000233780, ENSG00000233937, ENSG00000234233, ENSG00000234350, ENSG00000234494, ENSG00000234535, ENSG00000234678, ENSG00000234688, ENSG00000235010,
ENSG00000235084, ENSG00000235200, ENSG00000235354, ENSG00000235494, ENSG00000235501, ENSG00000235790, ENSG00000235910, ENSG00000236021, ENSG00000236153, ENSG00000236200, ENSG00000236269, ENSG00000236352, ENSG00000236514, ENSG00000236617, ENSG00000236677, ENSG00000236751, ENSG00000237004, ENSG00000237126, ENSG00000237301, ENSG00000237436, ENSG00000237601, ENSG00000237753, ENSG00000237854, ENSG00000237879, ENSG00000237945,
ENSG00000237980, ENSG00000238132, ENSG00000238221, ENSG00000238279, ENSG00000239523, ENSG00000240216, ENSG00000242154, ENSG00000242242, ENSG00000243243, ENSG00000244167, ENSG00000244300, ENSG00000244619, ENSG00000244879, ENSG00000245322, ENSG00000245468, ENSG00000245552, ENSG00000245750, ENSG00000245904, ENSG00000245910, ENSG00000245958, ENSG00000246095, ENSG00000246250, ENSG00000246323, ENSG00000246334, ENSG00000246889,
ENSG00000246982, ENSG00000247199, ENSG00000247317, ENSG00000247324, ENSG00000247844, ENSG00000248101, ENSG00000248121, ENSG00000248275, ENSG00000248278, ENSG00000248461, ENSG00000248503, ENSG00000248587, ENSG00000248740, ENSG00000249085, ENSG00000249240, ENSG00000249378, ENSG00000249540, ENSG00000249740, ENSG00000249746, ENSG00000249898, ENSG00000250049, ENSG00000250061, ENSG00000250264, ENSG00000250299, ENSG00000250362,
ENSG00000250622, ENSG00000251131, ENSG00000251357, ENSG00000251396, ENSG00000251685, ENSG00000252192, ENSG00000253172, ENSG00000253196, ENSG00000253257, ENSG00000253320, ENSG00000253330, ENSG00000253390, ENSG00000253477, ENSG00000253552, ENSG00000253582, ENSG00000253603, ENSG00000253633, ENSG00000253669, ENSG00000253695, ENSG00000253882, ENSG00000254233, ENSG00000254363, ENSG00000254483, ENSG00000254554, ENSG00000254635,
ENSG00000254678, ENSG00000254692, ENSG00000254854, ENSG00000254929, ENSG00000255045, ENSG00000255104, ENSG00000255136, ENSG00000255139, ENSG00000255145, ENSG00000255198, ENSG00000255254, ENSG00000255267, ENSG00000255432, ENSG00000255508, ENSG00000255513, ENSG00000255568, ENSG00000255663, ENSG00000255835, ENSG00000255966, ENSG00000255992, ENSG00000256028, ENSG00000256030, ENSG00000256035, ENSG00000256073, ENSG00000256377,
ENSG00000256591, ENSG00000256632, ENSG00000256646, ENSG00000256825, ENSG00000256861, ENSG00000256950, ENSG00000256966, ENSG00000257052, ENSG00000257135, ENSG00000257155, ENSG00000257252, ENSG00000257355, ENSG00000257379, ENSG00000257433, ENSG00000257767, ENSG00000257800, ENSG00000257830, ENSG00000257839, ENSG00000257878, ENSG00000258017, ENSG00000258101, ENSG00000258186, ENSG00000258285, ENSG00000258311, ENSG00000258404,
ENSG00000258457, ENSG00000258527, ENSG00000258539, ENSG00000258633, ENSG00000258655, ENSG00000258665, ENSG00000258674, ENSG00000258677, ENSG00000258790, ENSG00000258881, ENSG00000258941, ENSG00000258957, ENSG00000259053, ENSG00000259060, ENSG00000259088, ENSG00000259130, ENSG00000259132, ENSG00000259171, ENSG00000259235, ENSG00000259251, ENSG00000259319, ENSG00000259347, ENSG00000259349, ENSG00000259353, ENSG00000259354
